Organism: Saccharomyces cerevisiae S288C
Source: Gene Ontology annotations
Aspect: cellular component
Evidence codes: EXP inferred from experiment; IBA biological aspect of ancestor; IDA direct assay; IEA electronic annotation; ISM sequence model; NAS non-traceable author statement

Genes annotated directly (46):
- VPS38 (Vps38p): located in, NAS PMID:11157979; EXP PMID:14562095; IEA
- VPS15 (ubiquitin-binding serine/threonine protein kinase VPS15): located in, NAS PMID:11157979; EXP PMID:14562095; EXP PMID:1988155; IEA
- SNX4 (Snx4p): located in, EXP PMID:17420293; IEA
- YPT35 (Ypt35p): located in, EXP PMID:30018089; IEA
- PDR17 (phosphatidylinositol transporter): located in, IDA PMID:20016005
- DRS2 (aminophospholipid-translocating P4-type ATPase DRS2): located in, EXP PMID:16452632; IEA
- SNF7 (ESCRT-III subunit protein SNF7): located in, EXP PMID:24139821; IEA
- PSD2 (phosphatidylserine decarboxylase 2): located in, IDA PMID:20016005; IEA
- VPS13: is active in, IBA | located in, IDA PMID:27280386; EXP PMID:28334785; EXP PMID:28864540; IDA PMID:30018089; 2 more
- TOR1 (phosphatidylinositol kinase-related protein kinase TOR1): located in, IDA PMID:12719473
- PEP12 (SNAP receptor PEP12): located in, NAS PMID:12453154
- MON2 (Mon2p): located in, NAS PMID:35388894
- SNC2 (SNAP receptor SNC2): located in, NAS PMID:12453154; NAS PMID:9565594
- DNF3 (aminophospholipid-translocating P4-type ATPase DNF3): located in, EXP PMID:12631737; EXP PMID:16452632; IEA
- LST8 (TOR complex subunit LST8): located in, IDA PMID:12719473
- VPS30 (beclin 1): located in, NAS PMID:11157979; IEA
- YKT6 (palmitoyltransferase YKT6): located in, NAS PMID:12453154
- STV1 (H(+)-transporting V0 sector ATPase subunit a): located in, EXP PMID:7514599; IEA
- ATG18 (phosphoinositide binding protein ATG18): located in, EXP PMID:18769150; IEA
- TLG2 (t-SNARE syntaxin TLG2): located in, NAS PMID:9427746; IDA PMID:9565594; NAS PMID:9565594; IEA
- VTI1 (v-SNARE protein VTI1): located in, NAS PMID:12453154; NAS PMID:9427746; NAS PMID:9565594
- KTD1 (DUP240 family protein): located in, EXP PMID:36800387; IEA
- VTA1 (Vta1p): located in, EXP PMID:14562095; IEA
- ANY1 (Any1p): is active in, IBA | located in, IDA PMID:28057802
- HSE1 (ESCRT-0 subunit protein HSE1): located in, EXP PMID:12055639; IEA
- ARN1 (siderophore transporter): located in, EXP PMID:10748025; IEA
- VPS5 (sorting nexin 1): is active in, IBA | located in, IEA
- GEF1 (Gef1p): is active in, IBA | located in, IEA
- VPS27 (ESCRT-0 subunit protein VPS27): located in, EXP PMID:12900393; EXP PMID:17101773; IEA
- VPS36 (ESCRT-II subunit protein VPS36): located in, EXP PMID:12194858; IEA
- VPS34 (phosphatidylinositol 3-kinase VPS34): located in, NAS PMID:11157979; IEA
- FAB1 (1-phosphatidylinositol-3-phosphate 5-kinase): is active in, IBA | located in, IDA PMID:11889142; IDA PMID:9763421; IEA
- SNC1 (SNAP receptor SNC1): located in, NAS PMID:12453154; NAS PMID:9427746
- NEO1 (aminophospholipid-translocating P4-type ATPase NEO1): located in, EXP PMID:12631737; EXP PMID:15314152; EXP PMID:31786280; NAS PMID:35388894; 1 more
- HFD1 (hexadecenal dehydrogenase): located in, EXP PMID:14562095; IEA
- EMP70 (Emp70p): located in, EXP PMID:8314797; IEA
- SYN8 (syntaxin): located in, NAS PMID:12453154; IEA
- VPS21 (Rab family GTPase VPS21): located in, EXP PMID:10679018; EXP PMID:12589066; IEA
- TLG1 (Tlg1p): located in, NAS PMID:12453154; NAS PMID:9427746; NAS PMID:9565594
- GLD1 (Gld1p): located in, IEA; ISM PMID:29355480
- RSP5 (NEDD4 family E3 ubiquitin-protein ligase): located in, IDA PMID:14657247
- DOP1 (Dop1p): located in, NAS PMID:35388894
- VPS51 (Vps51p): located in, EXP PMID:12377769; IEA
- CAN1 (arginine permease CAN1): located in, EXP PMID:21880895; IEA
- MVP1 (Mvp1p): located in, EXP PMID:24567361; IEA
- DOA1 (Doa1p): located in, EXP PMID:18508771; IEA

Genes annotated directly: located in, IEA (33):
ARN2, ATG20, BRO1, DID2, DID4, DNF1, EAR1, ENB1, END3, ENT5, ERS1, GPA1, HSV2, MRL1, NHX1, PAN1, PIB1, RHO1, SIT1, SLA1, SNF8, SNX41, SSH4, VPS20, VPS24,
VPS25, VPS4, VPS52, VPS53, VPS54, VPS55, VPS60, VTH1

Genes annotated directly: is active in, IBA (4):
AGE1, APL5, VAC14, VPS501

Complexes and other annotated entities (13):
- PSTB lipid transfer acceptor membrane complex: located in, IDA PMID:20016005
- NEO1-DOP1-MON2 golgi transporter complex: located in, NAS PMID:35388894
- Endosomal SNARE complex PEP12-VTI1-SYN8-SNC2: located in, NAS PMID:12453154
- ESCRT-0 complex: located in, IDA PMID:20305637
- Endosomal SNARE complex PEP12-VTI1-TLG1-SNC1: located in, NAS PMID:12453154
- ESCRT-II complex: located in, IDA PMID:20305637
- Endosomal SNARE complex TLG2-VTI1-TLG1-SNC2: located in, NAS PMID:9565594
- Endosomal SNARE complex PEP12-VTI1-TLG1-SNC2: located in, NAS PMID:12453154
- Endosomal SNARE complex PEP12-VTI1-SYN8-YKT6: located in, NAS PMID:12453154
- Endosomal SNARE complex PEP12-VTI1-SYN8-SNC1: located in, NAS PMID:12453154
- Endosomal SNARE complex TLG2-VTI1-TLG1-SNC1: located in, NAS PMID:9427746
- Phosphatidylinositol 3-kinase complex II: located in, NAS PMID:11157979
- Endosomal SNARE complex PEP12-VTI1-TLG1-YKT6: located in, NAS PMID:12453154

Further genes annotated to more specific terms (32):
SNA3, PEP3, PEP5, SLM4, MEH1, RAV2, STP22, VPS28, APM2, VPS33, MON1, LCB4, SNX3, PEP7, ATG15, GTR1, VPS8, GTR2, SRN2, CCZ1, VPS68, AST1, DOA4, CHM7, CDC50,
PTM1, MIL1, VPS3, MVB12, VPS16, LTV1, AKR1

GO term: endosome membrane
The lipid bilayer surrounding an endosome.
Identifier: GO:0010008
Synonyms: endosomal membrane
Parent terms: is a cytoplasmic vesicle membrane; is a bounding membrane of organelle; part of endosome
Child terms with annotated genes: ESCRT I complex (4); ESCRT II complex (3); ESCRT III complex (7); cytoplasmic side of endosome membrane (4); early endosome membrane (14); late endosome membrane (20); Vps55/Vps68 complex (2); ESCRT IV complex (2)
